Set: potassium channel activity
Species: Homo sapiens
Database: Harmonizome dataset GO Molecular Function Annotations 2023
Description: Catalysis of facilitated diffusion of a potassium ion (by an energy-independent process) involving passage through a transmembrane aqueous pore or channel without evidence for a carrier-mediated mechanism. (Gene Ontology, GO_0005267)
Link: http://amigo.geneontology.org/amigo/term/GO:0005267
Set type: molecular function
Association: gene-molecular function associations from curated gene annotations
Measurement: association by literature curation

Genes (80):
- KCNN2 (potassium calcium-activated channel subfamily N member 2)
- KCND2 (potassium voltage-gated channel subfamily D member 2)
- KCNH4 (potassium voltage-gated channel subfamily H member 4)
- KCNV2 (potassium voltage-gated channel modifier subfamily V member 2)
- KCNMA1 (potassium calcium-activated channel subfamily M alpha 1)
- KCNA6 (potassium voltage-gated channel subfamily A member 6)
- KCNK6 (potassium two pore domain channel subfamily K member 6)
- CCDC51 (coiled-coil domain containing 51)
- KCNC4 (potassium voltage-gated channel subfamily C member 4)
- LRRC38 (leucine rich repeat containing 38)
- KCNA10 (potassium voltage-gated channel subfamily A member 10)
- KCNMB3 (potassium calcium-activated channel subfamily M regulatory beta subunit 3)
- HCN4 (hyperpolarization activated cyclic nucleotide gated potassium channel 4)
- KCNN1 (potassium calcium-activated channel subfamily N member 1)
- HCN1 (hyperpolarization activated cyclic nucleotide gated potassium channel 1)
- KCNF1 (potassium voltage-gated channel modifier subfamily F member 1)
- KCNK10 (potassium two pore domain channel subfamily K member 10)
- KCNQ2 (potassium voltage-gated channel subfamily Q member 2)
- KCNK2 (potassium two pore domain channel subfamily K member 2)
- LRRC52 (leucine rich repeat containing 52)
- KCNA4 (potassium voltage-gated channel subfamily A member 4)
- KCNQ1 (potassium voltage-gated channel subfamily Q member 1)
- KCNMB4 (potassium calcium-activated channel subfamily M regulatory beta subunit 4)
- KCNK18 (potassium two pore domain channel subfamily K member 18)
- KCNK13 (potassium two pore domain channel subfamily K member 13)
- AQP1 (aquaporin 1 (Colton blood group))
- PKD2L1 (polycystin 2 like 1, transient receptor potential cation channel)
- KCNN4 (potassium calcium-activated channel subfamily N member 4)
- KCNK16 (potassium two pore domain channel subfamily K member 16)
- PKD2 (polycystin 2, transient receptor potential cation channel)
- GRIK3 (glutamate ionotropic receptor kainate type subunit 3)
- GRIK4 (glutamate ionotropic receptor kainate type subunit 4)
- KCNK9 (potassium two pore domain channel subfamily K member 9)
- KCNS2 (potassium voltage-gated channel modifier subfamily S member 2)
- KCNU1 (potassium calcium-activated channel subfamily U member 1)
- KCNMB2 (potassium calcium-activated channel subfamily M regulatory beta subunit 2)
- GRIK2 (glutamate ionotropic receptor kainate type subunit 2)
- KCNT2 (potassium sodium-activated channel subfamily T member 2)
- KCNC1 (potassium voltage-gated channel subfamily C member 1)
- KCNQ3 (potassium voltage-gated channel subfamily Q member 3)
- CCT8L2 (chaperonin containing TCP1 subunit 8 like 2)
- TMEM38A (transmembrane protein 38A)
- KCNV1 (potassium voltage-gated channel modifier subfamily V member 1)
- KCNH5 (potassium voltage-gated channel subfamily H member 5)
- ABCC9 (ATP binding cassette subfamily C member 9)
- KCNH8 (potassium voltage-gated channel subfamily H member 8)
- TMEM175 (transmembrane protein 175)
- KCND3 (potassium voltage-gated channel subfamily D member 3)
- ABCC8 (ATP binding cassette subfamily C member 8)
- KCNK7 (potassium two pore domain channel subfamily K member 7)
- KCNH3 (potassium voltage-gated channel subfamily H member 3)
- GRIK1 (glutamate ionotropic receptor kainate type subunit 1)
- LRRC26 (leucine rich repeat containing 26)
- KCNG1 (potassium voltage-gated channel modifier subfamily G member 1)
- KCNH2 (potassium voltage-gated channel subfamily H member 2)
- KCNC3 (potassium voltage-gated channel subfamily C member 3)
- LRRC55 (leucine rich repeat containing 55)
- KCNQ5 (potassium voltage-gated channel subfamily Q member 5)
- KCNA2 (potassium voltage-gated channel subfamily A member 2)
- KCNG2 (potassium voltage-gated channel modifier subfamily G member 2)
- KCNS3 (potassium voltage-gated channel modifier subfamily S member 3)
- KCNJ11 (potassium inwardly rectifying channel subfamily J member 11)
- KCNK17 (potassium two pore domain channel subfamily K member 17)
- KCNMB1 (potassium calcium-activated channel subfamily M regulatory beta subunit 1)
- KCNK3 (potassium two pore domain channel subfamily K member 3)
- KCNC2 (potassium voltage-gated channel subfamily C member 2)
- KCNQ4 (potassium voltage-gated channel subfamily Q member 4)
- KCNK4 (potassium two pore domain channel subfamily K member 4)
- KCNE5 (potassium voltage-gated channel subfamily E regulatory subunit 5)
- KCNK5 (potassium two pore domain channel subfamily K member 5)
- KCNE1 (potassium voltage-gated channel subfamily E regulatory subunit 1)
- KCNK12 (potassium two pore domain channel subfamily K member 12)
- HCN3 (hyperpolarization activated cyclic nucleotide gated potassium channel 3)
- TMEM38B (transmembrane protein 38B)
- KCNK1 (potassium two pore domain channel subfamily K member 1)
- HCN2 (hyperpolarization activated cyclic nucleotide gated potassium and sodium channel 2)
- GRIK5 (glutamate ionotropic receptor kainate type subunit 5)
- KCNA1 (potassium voltage-gated channel subfamily A member 1)
- KCNK15 (potassium two pore domain channel subfamily K member 15)
- KCNT1 (potassium sodium-activated channel subfamily T member 1)
